ditrans,polycis-polyprenyl diphosphate synthase [(2E,6E)-farnesyl diphosphate specific] activity
Candida albicans SC5314, Gene Ontology annotations

Catalysis of the reaction: (2E,6E)-farnesyl diphosphate + n isopentenyl diphosphate = a di-trans,poly-cis-polyprenyl diphosphate + n diphosphate.

Identifier: GO:0045547
Synonyms: dehydrodolichyl diphosphate synthase activity
Parent terms: is a prenyl diphosphate synthase activity
Child terms with annotated genes: ditrans,polycis-undecaprenyl-diphosphate synthase [(2E,6E)-farnesyl-diphosphate specific] activity (1)
Aspect: molecular function
Evidence codes: IBA biological aspect of ancestor

Genes annotated directly (3):
- RER2 (ditrans,polycis-polyprenyl diphosphate synthase): contributes to, IBA
- SRT1 (ditrans,polycis-polyprenyl diphosphate synthase): contributes to, IBA
- NUS1: contributes to, IBA

Further genes annotated to more specific terms (1):
CAALFM_CR00570WA
